Transcription factor: JRKL (JRK like)
Species: Homo sapiens
Database: ChEA3, ARCHS4 co-expression library
Content: the 300 genes whose expression follows the factor's most closely across public RNA-seq samples

Co-expressed genes (300):
CCDC54 RNF133 OR7E156P GARIN3 PPP1R2C CABS1 LELP1 TXNDC2 SRRM5 SPANXN5 KIF2B GOLGA6D SPATA31D5P GARIN6 DUSP21 HMGB4 TRIM42 GOLGA6B SPZ1 CYLC1 GARIN1B TBC1D28 AKAP4 TMEM31 TPPP2
SPATA31D1 ODF1 SPATA31F1 H2AP PRM1 SPATA31C2 TNP1 GTSF1L CTAGE1 OR7E104P CCDC196 SPATA3 SPATA31A1 TMCO5B ACTRT1 HOMER2P2 GOLGA6L2 SPATA32 GOLGA6L7 LRTM3 GOLGA6L22 FAM187B ADAM6 ACTL7B OR2H1
SPATA31F2P TBC1D3P1 PCNAP1 SMCP PAGE3 PDSS1P2 RNF151 GOLGA6A SPATA31D3 PRM2 DNAJB8 SPATA31A3 CFAP144P1 GOLGA6L10 UBQLN3 BPIFA3 TMEM191A OR11K1P PRR30 GTF2IP20 SPATA31C1 GOLGA6L5P TBC1D3B H1-7 GIGYF2
TBC1D3G CALR3 PRM3 SPATA31A5 FSCB TRMT5 UBQLNL UBE2U TBC1D3F DBIL5P TSSK2 GOLGA6L3P DRICH1 GTF2IP12 TBC1D3P2 GARIN4 GARIN5B ACSBG2 NPIPB6 GOLGA6L6 LRRIQ4 NUP210P1 ACTRT2 RNF148 PFN3
PRSS37 GOLGA2P6 TBC1D26 SPPL2C KLF3P2 VN1R32P CAPZA3 TAAR2 HOMER2P1 ZCCHC13 FAM186A EVX2 CCDC185 CPAP NSUN4 CST8 TCP11 SPANXN1 SUN5 EVX1 OR5I1 CLK2P1 RPS2P25 RNASEH1P2 GOLGA6C
RNASE11 UBL4B PGK2 GOLGA8F PCSK4 ARL2BPP3 MROH5 PRNT CCDC188 FNDC8 LRRC37A6P POLR1HASP SUMO1P1 LRRC52 MS4A14 FUNDC2P2 TPD52L3 ZFC3H1 HSFY1P1 H1-9P TMEM191C GOLGA8T AXDND1 CCDC63 FBXO39
SMKR1 RAD21L1 STPG3 GOLGA6L17P SCP2D1 TSSK1B RGS22 GARIN2 SPATA19 NPIPB4 SPATA31E1 TSSK6 GAS2L1P2 OR7E101P RPL31P52 ST6GALNAC2 SPDYE10 SLC25A1P3 ANKRD30BP3 SSMEM1 AKNAD1 CIMAP1D SEC24D ZP3RP CYLC2
UBE2DNL ELOA2 EIF4BP8 TTLL8 MARCHF10 HSPA1L FAM238B HLA-F NCOR1P1 NPIPB7 SPATA12 SPATA31A6 BOD1L2 TEKT5 RGPD3 HTATIP2 DNAJB3P ETNK2 CETN3 OR5E1P ANTXRL GOLGA8G ACTL9 VN1R2 ADAM2
CIMIP4 TEX38 POLR2B LRRC37A3 AGAP13P RPL37P21 PRSS58 CTAGE6 ZNF479 RGPD8 TSPAN16 DNAAF3 DNAJA1P5 SSUH2 NEFHP1 GOLGA8K IQCF6 LMNTD2 GARIN1A VCY VCY1B AP2A1 CEP152 HSFY1 CBY2
SOX30 ZDHHC19 HNRNPLP2 ALLC TSSK3 MEX3B USP6 GOLGA8H TSKS KRT33A FAM153A HNRNPCP2 ACTL7A CCDC87 AKAP1 GOLGA8UP SPATC1 CCIN SLFNL1 HSFY2 LRRC37A12P MISFA PROCA1 GOLGA6L4 LRRC37A9P
RPL31P57 OAZ3 GOLGA8O LOXHD1 DKKL1 LRRC37A11P FRMPD2 ADIG TMPRSS4 RPS6P21 FAM209A RPL17P43 GOLGA6L9 NT5DC4 TBC1D3H GTF2IP22 COX8C TP53TG3HP ODF2 IQCF1 RBMY1D SPEM1 CABYR VCX2 MTRNR2L11
DCAF1 TRIM17 TBC1D3 IRGC VCX3B WDR64 TEX26 CCDC179 ZMYND15 GOLGA2P9 AGAP5 OR6X1 TTLL6 TMEM191B SATL1 GTF2IP2 TBC1D3I HCN4 TMCO2 SEMG2 DNAJC4 CCDC187 ZIM2 LRRC71 MYH7B
